NONHSAG039667
Homo sapiens, miEAA, NPInter mature

microRNAs (8):
hsa-miR-10a-3p, hsa-miR-10b-3p, hsa-miR-28-3p, hsa-miR-3139, hsa-miR-339-5p, hsa-miR-486-3p, hsa-miR-613, hsa-miR-708-3p
